microRNA set: embryonic organ morphogenesis (GO:0048562)
Species: Mus musculus
Database: miEAA, GO Annotations indirect mature

microRNAs (24):
- mmu-miR-377-3p
- mmu-miR-543-3p
- mmu-miR-758-3p
- mmu-miR-19b-3p
- mmu-miR-3065-5p
- mmu-miR-494-3p
- mmu-miR-34b-5p
- mmu-miR-30b-5p
- mmu-miR-15a-5p
- mmu-miR-181b-5p
- mmu-miR-101a-3p
- mmu-miR-181a-5p
- mmu-miR-324-3p
- mmu-miR-329-3p
- mmu-miR-338-3p
- mmu-miR-136-5p
- mmu-miR-466f-3p
- mmu-miR-362-3p
- mmu-miR-181d-5p
- mmu-miR-466l-3p
- mmu-miR-181c-5p
- mmu-miR-24-3p
- mmu-miR-17-5p
- mmu-miR-466i-3p
